inorganic anion transport
Mus musculus, Gene Ontology annotations

The directed movement of inorganic anions into, out of or within a cell, or between cells, by means of some agent such as a transporter or pore. Inorganic anions are atoms or small molecules with a negative charge which do not contain carbon in covalent linkage.

Identifier: GO:0015698
Parent terms: is a transport
Child terms with annotated genes: sulfite transmembrane transport (2); phosphate ion transport (20); chloride transport (134); molybdate ion transport (1); iodide transport (10); nitrite transport (1); thiosulfate transport (1); inorganic diphosphate transport (4); borate transport (1); inorganic anion import across plasma membrane (2); nitrate import (3); sulfate transmembrane transport (17); fluoride transmembrane transport (1)
Aspect: biological process
Evidence codes: IDA direct assay; IEA electronic annotation; ISO sequence orthology; ISS sequence or structural similarity

Genes annotated directly (5):
- Slc25a30 (solute carrier family 25, member 30): involved in, ISS; IEA; ISO
- Slc25a14 (solute carrier family 25 (mitochondrial carrier, brain), member 14): involved in, ISS; ISO
- Slc26a4 (solute carrier family 26, member 4): involved in, ISO
- Best3 (bestrophin 3): acts upstream of or within, IDA PMID:16563389
- Chgb (chromogranin B): involved in, IDA PMID:30456382

Genes annotated directly: involved in, IEA (4):
- Slc26a11 (solute carrier family 26, member 11)
- Slc34a1 (solute carrier family 34 (sodium phosphate), member 1)
- Slc34a2 (solute carrier family 34 (sodium phosphate), member 2)
- Slc34a3 (solute carrier family 34 (sodium phosphate), member 3)

Further genes annotated to more specific terms (158):
Gabrq, Slc5a6, P2ry6, Tg, Slc12a8, Slc17a1, Slc26a2, Nmur1, Clca3b, Slc4a3, Ip6k2, Apol11b, Kcnk2, Ostm1, Clca3a2, Slc26a7, Slc17a3, Ano8, Clic5, Nmur2, Apol10b, Slc1a7, Gabrg3, Slc17a4, Clca4b,
Clic4, Bsnd, Pcyox1, Abcg2, Slc26a6, Slc1a3, Slc12a4, Slc6a14, Apol9b, Glra4, Clcn4, Apol8, Slc4a11, Slc17a6, Clic1, Ttyh2, Slc20a2, Slc26a10, Clca4a, Slc26a9, Slc4a1, Slc17a7, Clcnka, Apol7b, Slc6a1,
Slc12a7, Clcn3, P2ry4, Glrb, Slc26a3, Abcg3, Tmc4, Slc12a9, Aqp6, Gabrr2, Ano6, Chrm5, Slc4a9, Pacc1, Slc37a4, Gabra5, Oca2, Slc25a3, Slc13a4, Ano7, Kcnq1, Ano4, Best2, Gabrb1, Kcne2,
Enpp1, Slc5a5, Ano10, Slc20a1, Slc26a5, Slc17a8, Slc12a5, Clcn6, Clic3, Glra3, Glra2, Slc1a4, Clca2, Clcn5, Slc4a8, Slc4a2, Slc12a1, Gabra6, Apol11a, Slc26a8, Apol7e, Vdr, Casr, Slc61a1, Clns1a,
Gabra1, Gabrb3, Apol10a, Clca3a1, Ttyh1, Slc37a1, Best1, Clcn2, Gabrp, Ucp2, Clcn1, Slc12a2, Ano9, Slc5a8, Slc25a10, Gabra3, Gabre, Apol7c, Racgap1, Wnk4, Gabra2, Ttyh3, Cftr, Kcnk1, Glra1,
Abcc6, Slc25a27, Clic6, Gabrb2, Gabra4, Slc6a2, Clca1, Ano1, Ano5, Xpr1, Gabrg2, Slc12a6, Tspo, Ano2, P2rx5, Gabrr1, Ank, Clcn7, Slc1a1, Slc26a1, Mfsd8, Gabrd, Gabrr3, Slc13a1, Slc11a1,
Slc12a3, Gabrg1, Lrrc8a, Apol7a, Slc37a2, Apol9a, Clcnkb, Clcc1
